Peroneal muscle weakness
Homo sapiens, Human Phenotype Ontology gene annotations

Weakness of the peroneal muscles.

Identifier: HP:0011727
Synonyms: Fibularis muscle weakness
Parent terms: is a Distal lower limb muscle weakness

Genes with this phenotype in their diseases (8):
- GDAP1 (ganglioside induced differentiation associated protein 1): Autosomal recessive Charcot-Marie-Tooth disease with hoarseness (ORPHA:101097, frequent)
- PMP22 (peripheral myelin protein 22): Charcot-Marie-Tooth disease type 1E (ORPHA:90658, frequent)
- LMNA (lamin A/C): Emery-Dreifuss muscular dystrophy 2, autosomal dominant (OMIM:181350, 1/1)
- FKTN (fukutin): autosomal recessive limb-girdle muscular dystrophy type 2M (OMIM:611588, 1/3)
- SARDH (sarcosine dehydrogenase): Sarcosinemia (ORPHA:3129, occasional)
- GYG1 (glycogenin 1): polyglucosan body myopathy type 2 (OMIM:616199, 1/7)
- REEP1 (receptor accessory protein 1): neuronopathy, distal hereditary motor, type 5B (OMIM:614751, 3/4)
- TRPV4 (transient receptor potential cation channel subfamily V member 4): scapuloperoneal spinal muscular atrophy, autosomal dominant (OMIM:181405)
